16597596-TableS2-1
Homo sapiens, Enrichr library GeneSigDB

Study: PMID:16597596
Set type: gene signatures transcribed from tables of published papers
Resource: https://pubmed.ncbi.nlm.nih.gov/22110038/

Genes (50):
AC026271.5, ACSM3, ADARB1, ANKMY2, BCLAF1, CASP3, CD300A, CD74, CHD9, COL4A5, CTCF, DDX52, ELF2, FAM168B, FCGRT, FOXC1, GNPDA1, GPX1, GSE1, HCK, HLA-C, HLA-DMA, HLA-DMB, HLA-DPA1, HLA-DPB1,
HLA-DQB1, HLA-DRA, HLA-DRB4, IGSF6, IRX5, KDM5B, LTBP1, LY86, MEIS1, MYB, MYCN, NCF2, PBX3, RAB31, RASGRP3, RHOBTB1, RNMT, RRAS, RYK, SMC4, TFDP2, THOC1, USP20, WT1, ZNF254
